Organism: Homo sapiens
Source: Human Phenotype Ontology gene annotations

Genes with this phenotype in their diseases (33):
- POLG (DNA polymerase gamma, catalytic subunit): Spinocerebellar ataxia with epilepsy (ORPHA:254881, frequent)
- MT-TK (mitochondrially encoded tRNA lysine): MELAS syndrome (OMIM:540000)
- GNAQ (G protein subunit alpha q): Sturge-Weber syndrome (ORPHA:3205, occasional)
- MT-CO3 (mitochondrially encoded cytochrome c oxidase III): MELAS syndrome (OMIM:540000)
- MT-TW (mitochondrially encoded tRNA tryptophan): MELAS syndrome (OMIM:540000)
- EIF2B3 (eukaryotic translation initiation factor 2B subunit gamma): leukoencephalopathy with vanishing white matter 3 (OMIM:620313, 1/1)
- MT-CYB (mitochondrially encoded cytochrome b): MELAS syndrome (OMIM:540000)
- MT-TC (mitochondrially encoded tRNA cysteine): MELAS syndrome (OMIM:540000)
- TREX1 (three prime repair exonuclease 1): Retinal vasculopathy with cerebral leukoencephalopathy and systemic manifestations (ORPHA:247691, occasional)
- TUBB2B (tubulin beta 2B class IIb): Polymicrogyria due to TUBB2B mutation (ORPHA:300573, occasional)
- MT-ND5 (mitochondrially encoded NADH dehydrogenase 5): MELAS syndrome (OMIM:540000)
- AARS1 (alanyl-tRNA synthetase 1): leukoencephalopathy, hereditary diffuse, with spheroids 2 (OMIM:619661, 1/2)
- CDH23 (cadherin related 23): TSH-secreting pituitary adenoma (ORPHA:91347, occasional); Prolactinoma (ORPHA:2965, occasional)
- MEN1 (menin 1): Prolactinoma (ORPHA:2965, occasional)
- MT-ND1 (mitochondrially encoded NADH dehydrogenase 1): MELAS syndrome (OMIM:540000)
- AKT3 (AKT serine/threonine kinase 3): Hemimegalencephaly (ORPHA:99802, occasional)
- MTOR (mechanistic target of rapamycin kinase): Hemimegalencephaly (ORPHA:99802, occasional)
- MT-CO2 (mitochondrially encoded cytochrome c oxidase II): MELAS syndrome (OMIM:540000)
- MT-TL2 (mitochondrially encoded tRNA leucine 2 (CUN)): MELAS syndrome (OMIM:540000)
- MT-TV (mitochondrially encoded tRNA valine): MELAS syndrome (OMIM:540000)
- MT-TS2 (mitochondrially encoded tRNA serine 2 (AGU/C)): MELAS syndrome (OMIM:540000)
- MT-TH (mitochondrially encoded tRNA histidine): MELAS syndrome (OMIM:540000)
- MT-TF (mitochondrially encoded tRNA phenylalanine): MELAS syndrome (OMIM:540000)
- MT-TS1 (mitochondrially encoded tRNA serine 1 (UCN)): MELAS syndrome (OMIM:540000)
- AIP (AHR interacting HSP90 co-chaperone): Prolactinoma (ORPHA:2965, occasional)
- GPR101 (G protein-coupled receptor 101): Chromosome Xq26.3 Duplication Syndrome (OMIM:300942, 1/1)
- MT-CO1 (mitochondrially encoded cytochrome c oxidase I): MELAS syndrome (OMIM:540000)
- NOS3 (nitric oxide synthase 3): Moyamoya Disease 8 (OMIM:621469, 1/1)
- PIK3CA (phosphatidylinositol-4,5-bisphosphate 3-kinase catalytic subunit alpha): Hemimegalencephaly (ORPHA:99802, occasional)
- PRORP (protein only RNase P catalytic subunit): combined oxidative phosphorylation deficiency 54 (OMIM:619737, 1/8)
- MT-TL1 (mitochondrially encoded tRNA leucine 1 (UUA/G)): MELAS syndrome (OMIM:540000)
- MT-ND6 (mitochondrially encoded NADH dehydrogenase 6): MELAS syndrome (OMIM:540000)
- MT-TQ (mitochondrially encoded tRNA glutamine): MELAS syndrome (OMIM:540000)

Further genes annotated to more specific terms (13):
- AKT1 (AKT serine/threonine kinase 1)
- AMACR (alpha-methylacyl-CoA racemase)
- BAP1 (BRCA1 associated deubiquitinase 1)
- BRAF (B-Raf proto-oncogene, serine/threonine kinase)
- CTNNB1 (catenin beta 1)
- NF2 (NF2, moesin-ezrin-radixin like (MERLIN) tumor suppressor)
- PDGFB (platelet derived growth factor subunit B)
- SMARCB1 (SWI/SNF related BAF chromatin remodeling complex subunit B1)
- SMARCE1 (SWI/SNF related BAF chromatin remodeling complex subunit E1)
- SMO (smoothened, frizzled class receptor)
- SUFU (SUFU negative regulator of hedgehog signaling)
- TERT (telomerase reverse transcriptase)
- TRAF7 (TNF receptor associated factor 7)

Phenotype: Hemianopia
Partial or complete loss of vision in one half of the visual field of one or both eyes.
Identifier: HP:0012377
Synonyms: Hemianopsia
Parent terms: is a Visual field defect
Child terms with annotated genes: Homonymous hemianopia (1); Heteronymous hemianopia (16)
